Organism: Homo sapiens
Source: miEAA, NPInter precursor

microRNAs (1):
hsa-mir-196a-2

microRNA set: NONHSAG000743
